# oxaloacetate metabolic process (GO:0006107)

Organism: Homo sapiens
Source: miEAA, GO Annotations indirect mature

microRNAs (51):
hsa-let-7f-2-3p, hsa-miR-10a-3p, hsa-miR-10b-5p, hsa-miR-1185-1-3p, hsa-miR-1185-2-3p, hsa-miR-1229-3p, hsa-miR-125b-5p, hsa-miR-1277-5p, hsa-miR-129-5p, hsa-miR-1297, hsa-miR-149-5p, hsa-miR-15b-5p, hsa-miR-186-5p, hsa-miR-18a-3p, hsa-miR-190a-3p, hsa-miR-22-3p, hsa-miR-26a-1-3p, hsa-miR-26a-5p, hsa-miR-26b-5p, hsa-miR-3163, hsa-miR-320a-3p, hsa-miR-320b, hsa-miR-324-3p, hsa-miR-330-3p, hsa-miR-33b-5p,
hsa-miR-361-5p, hsa-miR-3650, hsa-miR-4465, hsa-miR-4482-3p, hsa-miR-4789-3p, hsa-miR-484, hsa-miR-5011-5p, hsa-miR-548a-3p, hsa-miR-548aa, hsa-miR-548ap-3p, hsa-miR-548ar-3p, hsa-miR-548az-3p, hsa-miR-548e-3p, hsa-miR-548f-3p, hsa-miR-548t-3p, hsa-miR-5582-3p, hsa-miR-5697, hsa-miR-627-3p, hsa-miR-7151-5p, hsa-miR-7159-3p, hsa-miR-769-3p, hsa-miR-8064, hsa-miR-8485, hsa-miR-877-3p, hsa-miR-92a-3p,
hsa-miR-93-3p
